microRNA: mmu-miR-804
Species: Mus musculus
Database: DIANA-TarBase v9

Targets supported by HITS-CLIP (3):
Cdk7 Purb Tgfbr2
